microRNA set: GO0030195 negative regulation of blood coagulation
Species: Homo sapiens
Database: miEAA, miRWalk GO mature

microRNAs (24):
hsa-miR-1-3p, hsa-miR-106b-5p, hsa-miR-124-3p, hsa-miR-125a-5p, hsa-miR-125b-5p, hsa-miR-128-3p, hsa-miR-138-5p, hsa-miR-143-3p, hsa-miR-145-5p, hsa-miR-155-5p, hsa-miR-16-5p, hsa-miR-192-5p, hsa-miR-199a-5p, hsa-miR-204-5p, hsa-miR-215-5p, hsa-miR-24-3p, hsa-miR-26b-5p, hsa-miR-301a-3p, hsa-miR-30a-5p, hsa-miR-30c-5p, hsa-miR-30e-3p, hsa-miR-335-5p, hsa-miR-9-5p, hsa-miR-99a-5p
